# nervous system process

Organism: Mus musculus
Source: miEAA, miRPathDB GO Biological process mature

microRNAs (9):
mmu-miR-1224-5p, mmu-miR-1949, mmu-miR-7650-3p, mmu-miR-34b-3p, mmu-miR-142a-5p, mmu-miR-3079-5p, mmu-miR-1948-3p, mmu-miR-130b-3p, mmu-miR-1191b-3p
